Abnormal circulating creatine concentration
Homo sapiens, Human Phenotype Ontology gene annotations

Any deviation from the normal concentration of creatine in the blood circulation.

Identifier: HP:0012113
Synonyms: Abnormal creatine level; Abnormality of creatine metabolism
Parent terms: is a Abnormal circulating organic compound concentration
Child terms with annotated genes: Elevated circulating creatine concentration (2); Reduced circulating creatine concentration (1)

Genes with this phenotype in their diseases (11):
- ATM (ATM serine/threonine kinase): Familial colorectal cancer Type X (ORPHA:440437, occasional)
- BMPR1A (bone morphogenetic protein receptor type 1A): Familial colorectal cancer Type X (ORPHA:440437, occasional)
- BRCA2 (BRCA2 DNA repair associated): Familial colorectal cancer Type X (ORPHA:440437, occasional)
- CHEK2 (checkpoint kinase 2): Familial colorectal cancer Type X (ORPHA:440437, occasional)
- MUTYH (mutY DNA glycosylase): Familial colorectal cancer Type X (ORPHA:440437, occasional)
- NPAT (nuclear protein, coactivator of histone transcription): Familial colorectal cancer Type X (ORPHA:440437, occasional)
- POLD1 (DNA polymerase delta 1, catalytic subunit): Familial colorectal cancer Type X (ORPHA:440437, occasional)
- POLE (DNA polymerase epsilon, catalytic subunit): Familial colorectal cancer Type X (ORPHA:440437, occasional)
- RPS20 (ribosomal protein S20): Familial colorectal cancer Type X (ORPHA:440437, occasional)
- SEMA4A (semaphorin 4A): Familial colorectal cancer Type X (ORPHA:440437, occasional)
- SLC6A8 (solute carrier family 6 member 8): X-linked creatine transporter deficiency (ORPHA:52503, very frequent)

Further genes annotated to more specific terms (2):
GATM, TNPO3
